GO term: Cul4A-RING E3 ubiquitin ligase complex
Species: Drosophila melanogaster
Database: Gene Ontology annotations
Description: A ubiquitin ligase complex in which a cullin from the Cul4A subfamily and a RING domain protein form the catalytic core; substrate specificity is conferred by an adaptor protein.
Identifier: GO:0031464
Synonyms: CDL4 complex; CRL4 complex; cullin-RING ligase 4A; DCX complex
Parent terms: is a Cul4-RING E3 ubiquitin ligase complex
Aspect: cellular component
Evidence codes: IBA biological aspect of ancestor; IEA electronic annotation

Genes annotated directly (2):
- Cul4 (Cullin 4): part of, IEA
- ohgt (ohgata): part of, IBA
